# dendritic spine organization

Organism: Rattus norvegicus
Source: Gene Ontology annotations
Aspect: biological process
Evidence codes: IDA direct assay; IMP mutant phenotype; ISO sequence orthology

A process that is carried out at the cellular level which results in the assembly, arrangement of constituent parts, or disassembly of a dendritic spine. A dendritic spine is a specialized protrusion from a neuronal dendrite and is involved in synaptic transmission.

Genes annotated directly (10):
- Arf1 (ARF GTPase 1): involved in, IMP PMID:23889934
- Bcas2 (BCAS2, pre-mRNA processing factor): acts upstream of or within, ISO
- Chrna7 (cholinergic receptor nicotinic alpha 7 subunit): involved in, ISO
- Cntnap2 (contactin associated protein 2): involved in, ISO
- Dlg4 (discs large MAGUK scaffold protein 4): involved in, IMP PMID:26679993
- Gabrb3 (gamma-aminobutyric acid type A receptor subunit beta 3): acts upstream of or within, ISO
- Grin2a (glutamate ionotropic receptor NMDA type subunit 2A): involved in, IMP PMID:26679993
- Lgmn (legumain): involved in, ISO
- Pick1 (protein interacting with PRKCA 1): involved in, IDA PMID:21252856
- Rph3a (rabphilin 3A): involved in, IMP PMID:26679993

Further genes annotated to more specific terms (30):
- Abl2 (ABL proto-oncogene 2, non-receptor tyrosine kinase)
- Cdc42 (cell division cycle 42)
- Ckap5 (cytoskeleton associated protein 5)
- Ctnnd2 (catenin delta 2)
- Cttn (cortactin)
- Dip2a (Dip2 acetate--CoA ligase A)
- Dock10 (dedicator of cytokinesis 10)
- Dvl1 (dishevelled segment polarity protein 1)
- Epha5 (EPH receptor A5)
- Ephb1 (Eph receptor B1)
- Ephb2 (Eph receptor B2)
- Ephb3 (Eph receptor B3)
- Hdac6 (histone deacetylase 6)
- Igf1r (insulin-like growth factor 1 receptor)
- Insr (insulin receptor)
- Itga3 (integrin subunit alpha 3)
- Itpka (inositol-trisphosphate 3-kinase A)
- Mtmr2 (myotubularin related protein 2)
- Myo5b (myosin Vb)
- Pak3 (p21 (RAC1) activated kinase 3)
- Prmt3 (protein arginine methyltransferase 3)
- Pten (phosphatase and tensin homolog)
- Septin7 (septin 7)
- Shank1 (SH3 and multiple ankyrin repeat domains 1)
- Shank3 (SH3 and multiple ankyrin repeat domains 3)
- Tanc1 (tetratricopeptide repeat, ankyrin repeat and coiled-coil containing 1)
- Trem2 (triggering receptor expressed on myeloid cells 2)
- Wasl (WASP like actin nucleation promoting factor)
- Wnt7a (Wnt family member 7A)
- Zfp365 (zinc finger protein 365)

Identifier: GO:0097061
Synonyms: dendritic spine organisation
Parent terms: is a postsynapse organization; is a neuron projection organization
Child terms with annotated genes: dendritic spine morphogenesis (21); dendritic spine maintenance (12)
